Organism: Homo sapiens
Source: Enrichr
Each entry lists genes annotated to a Gene Ontology biological process.

## Regulation of Interleukin-6-Mediated Signaling Pathway (GO:0070103)
Genes: C1QTNF4, GFI1, IL6ST, PTPN2, RIPK1

## Regulation of Immature T Cell Proliferation in Thymus (GO:0033084)
Genes: BMP4, CDKN2A, IHH, IL1A, IL1B, SHH, TMEM131L

## Negative Regulation of B Cell Apoptotic Process (GO:0002903)
Genes: AURKB, BCL10, BCL6, FOXP1, IL2, IRS2, NOC2L, ORMDL3

## Regulation of Glial Cell Differentiation (GO:0045685)
Genes: CDK1, EPHA4, NF1, OPALIN, QKI, SLC45A3, SOX1, TNFRSF21

## Regulation of Natural Killer Cell Chemotaxis (GO:2000501)
Genes: CCL2, CCL3, CCL4, CCL5, CCL7, KLRK1, XCL1

## Regulation of Inositol Phosphate Biosynthetic Process (GO:0010919)
Genes: AVPR1B, CD244, PLEK, PTH, PTH1R, SNCA

## Positive Regulation of Mononuclear Cell Proliferation (GO:0032946)
Genes: CSF1, FGF10, IL12A, IL12B, ZNF335

## Regulation of SA Node Cell Action Potential (GO:0098907)
Genes: ANK2, HCN1, HCN3, HCN4, RYR2, TBX18

## Regulation of Intestinal Absorption (GO:1904478)
Genes: CLDN15, CLDN2, ENPP7, EPB41, HAMP

## Regulation of Intestinal Cholesterol Absorption (GO:0030300)
Genes: ABCG5, ABCG8, CYP8B1, ENPP7, LPCAT3

## Regulation of Intracellular Cholesterol Transport (GO:0032383)
Genes: ABCA2, ARV1, NUS1, SCP2, TMEM97

## Regulation of Intracellular mRNA Localization (GO:1904580)
Genes: CRYZL1, DHX36, FERRY3, GATD1, PPP1R21, TBCK, ZFP36, ZFP36L1

## Positive Regulation of Appetite (GO:0032100)
Genes: AGRP, FBN1, GHRL, GHSR, MGRN1, NPY

## Regulation of Keratinocyte Apoptotic Process (GO:1902172)
Genes: GSN, PIAS4, SERPINB13, SFRP4, ZFP36, ZFP36L1

## Regulation of Lens Fiber Cell Differentiation (GO:1902746)
Genes: FGF2, FOXE3, SPRED1, SPRED2, SPRED3, SPRY1, SPRY2

## Protection From Non-Homologous End Joining at Telomere (GO:0031848)
Genes: ACD, DCLRE1B, NBN, TERF2, TERF2IP, TFIP11

## Regulation of Leukocyte Adhesion to Arterial Endothelial Cell (GO:1904997)
Genes: ALOX5, EFNB2, EPHA4, KLF4, TNF, ZDHHC21

## Regulation of Leukocyte Degranulation (GO:0043300)
Genes: ADGRE2, FERRY3, FES, LYN, STXBP2, SYK, UNC13D

## Purine Deoxyribonucleotide Catabolic Process (GO:0009155)
Genes: NT5C, NT5C1A, NT5M, NUDT15, NUDT16, NUDT18, PNP, SAMHD1

## Regulation of Lipoprotein Metabolic Process (GO:0050746)
Genes: ANGPTL8, ATG101, ATG13, ITGAV, ITGB3, RABL3, RB1CC1, ULK1

## Regulation of Lipoprotein Transport (GO:0140075)
Genes: APOE, PGRMC1, PPARG, RXRA, TMEM97

## Regulation of Low-Density Lipoprotein Particle Receptor Catabolic Process (GO:0032803)
Genes: ABCA2, ANXA2, APOE, FURIN, PCSK5, PCSK9

## Regulation of Lymphocyte Apoptotic Process (GO:0070228)
Genes: BIRC7, BTK, CD274, CD3G, JAK3, LGALS3, PRKD2

## Regulation of Lymphocyte Mediated Immunity (GO:0002706)
Genes: B2M, HLA-A, HLA-B, HLA-C, HLA-E, HLA-F, HLA-G

## Negative Regulation of Protein Localization to Microtubule (GO:1902817)
Genes: ABHD17A, ABHD17B, ABHD17C, MAP1A, TTBK2

## Attachment of GPI Anchor to Protein (GO:0016255)
Genes: GPAA1, PGAP1, PIGK, PIGS, PIGT, PIGU

## Regulation of mRNA Export From Nucleus (GO:0010793)
Genes: AKAP8L, ALKBH5, HHEX, IWS1, NSUN2, SETD2, TPR, WNK1

## Positive Regulation of Cardiac Muscle Contraction (GO:0060452)
Genes: ADRA1A, CHGA, KCNQ1, NPPA, RGS2

## Regulation of Macrophage Apoptotic Process (GO:2000109)
Genes: CDKN2A, IRF7, MEF2C, NOD2, SELENOS, SIRT1

## Chylomicron Remnant Clearance (GO:0034382)
Genes: APOC1, APOC2, APOC3, APOE, LIPC

## Regulation of Macrophage Proliferation (GO:0120040)
Genes: CSF1R, IL33, IL34, MAPK1, MAPK3, PTK2

## Regulation of Maintenance of Mitotic Sister Chromatid Cohesion (GO:0034182)
Genes: MACROH2A1, NSMCE2, SLF1, SLF2, SMC5

## Regulation of Mammary Gland Epithelial Cell Proliferation (GO:0033599)
Genes: BRCA2, DEAF1, GATA3, GPX1, ROBO1, RREB1, RTN4, ZNF703

## Regulation of Mast Cell Chemotaxis (GO:0060753)
Genes: PGF, RIN3, VEGFA, VEGFB, VEGFC, VEGFD

## Regulation of Termination of RNA Polymerase II Transcription, poly(A)-coupled (GO:2000804)
Genes: PPP1CA, PPP1R10, PRR3, SCAF4, SCAF8, SETX

## Positive Regulation of Extracellular Matrix Assembly (GO:1901203)
Genes: AGT, EMILIN1, RGCC, SMAD3, SMAD4, TGFB1, TGFBR1

## Pre-B Cell Differentiation (GO:0002329)
Genes: ATM, CFB, LRRC8A, RAG1, RAG2

## Regulation of Mesenchymal Stem Cell Proliferation (GO:1902460)
Genes: CCNE1, CITED1, FERMT2, LTBP3, TGFB1, TGFBR1

## Prevention of Polyspermy (GO:0060468)
Genes: ASTL, MYH9, NLRP5, PLAT, ZP1, ZP2, ZP4

## Positive Regulation of Neuron Projection Arborization (GO:0150012)
Genes: DLG4, DVL1, DVL2, DVL3, FZD4, GRIP1, MAP3K13, WNT5A


Collection: GO Biological Process 2026
